Pathway: Ximelagatran Action Pathway
Species: Mus musculus
Database: SMPDB, Enrichment Map gene sets
Identifier: SMP0000279
Note: members projected from human orthologs

Genes (20):
- F13b (coagulation factor XIII, beta subunit)
- F11 (coagulation factor XI)
- Plat (plasminogen activator, tissue)
- Klkb1 (kallikrein B, plasma 1)
- Col1a1 (collagen, type I, alpha 1)
- Ggcx (gamma-glutamyl carboxylase)
- F7 (coagulation factor VII)
- F10 (coagulation factor X)
- Fgg (fibrinogen gamma chain)
- Fgb (fibrinogen beta chain)
- Plg (plasminogen)
- F12 (coagulation factor XII (Hageman factor))
- F2 (coagulation factor II)
- F5 (coagulation factor V)
- Vkorc1 (vitamin K epoxide reductase complex, subunit 1)
- F3 (coagulation factor III, tissue factor)
- F8 (coagulation factor VIII)
- Fga (fibrinogen alpha chain)
- F9 (coagulation factor IX)
- F13a1 (coagulation factor XIII, A1 subunit)
